GO term: protein kinase C binding
Species: Canis lupus familiaris
Database: Gene Ontology annotations
Description: Binding to protein kinase C.
Identifier: GO:0005080
Synonyms: PKC alpha binding; PKC binding; PKC delta binding; PKC eta binding
Parent terms: is a protein kinase binding
Aspect: molecular function
Evidence codes: IBA biological aspect of ancestor; IEA electronic annotation

Genes annotated directly (1):
- ITGAV (integrin subunit alpha V): contributes to, IEA

Genes annotated directly: enables, IEA (16):
CCDC88A, SQSTM1, ABL1, PRKCB, YWHAG, DACT2, DACT1, DACT3, MARCKS, ADCY4, DSP, PKP2, ADCY6, LDB3, PRKD2, TWF2

Genes annotated directly: enables, IBA; IEA (5):
- CAVIN2 (caveolae associated protein 2)
- CAVIN3 (caveolae associated protein 3)
- NELL1 (neural EGFL like 1)
- NELL2 (neural EGFL like 2)
- PICK1 (protein interacting with PRKCA 1)
